confluent
Homo sapiens, Harmonizome dataset GeneRIF Biological Term Annotations

Set type: biological term
Association: gene-biological term associations from literature-supported statements describing functions of genes
Measurement: association by literature curation

Genes (23):
RAI14 NOS3 PLA2G4A TMOD3 TGFB2 CTSB CYP3A4 EPHB4 TGFB1 SLC9A3 SPRY2 TRPC1 MMP14 PLAUR CDH2 F11R MAPK14 ZBTB16 TYRP1 EGFR TEK CASP3 GRIN2C
